Transcription factor: MAFK (MAF bZIP transcription factor K)
Species: Homo sapiens
Database: ChEA3 tissue library, circulatory
Content: genes co-expressed with the factor in samples of this tissue

Co-expressed genes (300):
RUSC2, PPP2R5B, SLC16A3, MIER2, TICAM1, CEP170B, TNFRSF12A, MAP3K10, RASSF1, PDLIM7, KCTD5, MAPRE3, SYDE1, PLK3, SLC35C1, CDKN2A, RAB11FIP5, C22orf23, FLYWCH1, KIFC3, ZNF469, TXNDC11, PLXNA3, GDI1, POFUT2,
SLC38A12, SHB, PANX2, MYDGF, SCARF2, C2CD2L, ABCD1, ZNF319, FXR2, NCOR2, PLOD3, PPP1R12C, NR1D1, LASP1, TGFB1I1, YKT6, PITPNM1, KLHL21, FSTL3, KCTD13, CFAP410, ARL8A, PCBP4, YIF1A, KLC2,
RRAS, SACK1G, ATOSB, ZYX, PI4K2A, VPS37C, SCAF1, ASMTL, SNAPC2, TBC1D10A, ASCC2, JOSD2, HPX, KCTD11, AMPD2, LOXL2, P4HB, PLPPR2, SLC39A13, SERPINE1, SCYL1, RUSF1, MAPK7, STX1A, FHL3,
STBD1, RMDN3, MFSD12, CDC42EP2, DAPK3, ATP6V0C, SPOCD1, ALDOA, FAM174A, ASPHD1, ARFGAP1, POLD4, ZBTB7B, B4GALT7, TRAF3, C17orf100, GRINA, CREB3, HDAC11, STOML1, ZNF668, RCN3, TADA3, TFE3, ABL1,
GPSM1, LMF2, BAG3, PLOD1, C11orf68, TMED9, CHPF2, SPHK1, CCDC9, BET1L, DNAAF8, ERCC2, CACNB1, SLC52A2, B4GALT2, TESK1, ERBB2, ORMDL3, EHD1, APC2, RBCK1, SPRED3, BRSK1, MMP17, HGS,
UFSP1, PXDC1, SSH3, LRP10, TNIP1, SMAD3, SPRN, ZFP41, C11orf24, EVI5L, RP5-1187M17.10, KLF16, MAP2K1, MYO9B, AMOTL2, FARSA, SLC25A22, MNMIP1, AC005077.14, NACC2, RAB3A, TTLL11, R3HDM4, SUPT5H, SOX30,
FICD, TRPV2, PCED1B, NCLN, RP11-598D12.4, RAB24, RHBDF1, MAP7D1, DMPK, PDPK2P, AJM1, ZDHHC9, SEC16A, PRKCD, NCDN, PPP1R18, COG1, SSH1, TMEM256-PLSCR3, GARIN1B, KIF7, FOXL1, DOK4, ERGIC1, DUSP3,
TSSK5P, PARP3, MPP2, RTL8C, RP11-453E17.3, AP2A1, NCKIPSD, MICAL2, PHRF1, TEKTIP1, MAFG, TMEM115, ST3GAL3, AC145212.2, CCR10, AP5Z1, TRIP6, NLRX1, ZFPM1, POLR3D, INF2, PPAN-P2RY11, ZER1, PYCR1, SPRYD3,
DVL1, DAGLB, IQSEC2, NUMBL, MARCHF4, NPHP4, PACS1, ATP13A1, RPTOR, SORBS3, ZFAND3, TRIM11, STUB1, SRC, POMT2, USP35, AC112497.1, RABGGTA, ABC13-47488600E17.1, ZNF316, FSCN2, YIF1B, WSB2, FKBP10, SRF,
ARSA, RABAC1, MMP24OS, ICAM3, PVR, ATG4D, GMPPA, FKRP, SIRT6, PINK1, SMURF1, IGSF8, MORN4, RHBDD3, BCL9L, CGB7, CERCAM, GARIN1A, ACTN1, UNC93B1, ASB6, ALKBH6, PDPK1, TSPO, RTN2,
MICAL1, NFKB2, NAPA, TPRN, CARD9, ZNF275, PDLIM4, SMG6, ICAM1, SWI5, NOL6, SEC14L2, FAM53A, TOB2P1, RFNG, VPS9D1, SHISA4, LRRC73, LONP1, SRM, DPP9, CAMTA2, SELENOM, GYS1, CCDC71,
LIN37, ASB1, CC2D1A, MAP1S, MGRN1, TRADD, ATP5MF-PTCD1, NRBP2, KLHL29, RP11-514P8.6, FTCD, DUSP8, CDR2L, TGFBR3L, RELL2, STC2, FKBP8, FBXW4, FBRS, TOLLIP, WNK4, NAT9, GPC1, ANKRD34A, SDSL
